Compounds and their targets, DGIdb
Organism: Homo sapiens
Each line gives the genes, then the name.

BRAF (CIViC) -> CETUXIMAB/ENCORAFENIB REGIMEN
BRAF (CIViC) -> PAN-RAF INHIBITOR LY3009120
BRAF (CIViC) -> BRAF INHIBITOR
BRAF (ClearityFoundationBiomarkers); KRAS (ClearityFoundationBiomarkers); NF1 (ClearityFoundationBiomarkers) -> RAFAMETINIB
BRAF (JAX-CKB) -> DNA-DEPENDENT PROTEIN KINASE-TARGETING SIDNA DT01
BRAF (JAX-CKB) -> SIJ777
BRAF (JAX-CKB) -> IMM-6-415
BRAF (JAX-CKB) -> SBI-755199
BRAF (JAX-CKB) -> ARCC4
BRAF (JAX-CKB) -> RAF INHIBITOR BDTX-4933
BRAF (JAX-CKB) -> FICERAFUSP ALFA
BRAF (JAX-CKB) -> BRAF(V600E) KINASE INHIBITOR ABM-1310
BRAF (JAX-CKB) -> CFT1946
BRAF (JAX-CKB) -> C6-ceramide nanoliposome
BRAF (JAX-CKB) -> TW-37
BRAF (JAX-CKB) -> Trifluridine-tipiracil hydrochloride
BRAF (JAX-CKB) -> CLM3
BRAF (JAX-CKB) -> EBI-907
BRAF (JAX-CKB) -> SJ-C1044
BRAF (JAX-CKB) -> ERK1/2 INHIBITOR JSI-1187
BRAF (JAX-CKB) -> BGB3290
BRAF (JAX-CKB) -> PET-16
BRAF (JAX-CKB) -> DCC-3084
BRAF (JAX-CKB) -> S3I-201
BRAF (JAX-CKB) -> INU-152
BRAF (JAX-CKB) -> PAN-RAF INHIBITOR XP-102
BRAF (JAX-CKB); CTNNB1 (JAX-CKB) -> CC-91516
BRAF (JAX-CKB); HRAS (JAX-CKB); NRAS (JAX-CKB) -> RM-018
BRAF (JAX-CKB); MAP2K1 (JAX-CKB); NRAS (JAX-CKB) -> DEL-22379
BRAF (JAX-CKB); MAP2K1 (JAX-CKB); NRAS (JAX-CKB) -> DS03090629
BRAF (JAX-CKB); NRAS (JAX-CKB) -> RAF709
BRAF (JAX-CKB); NRAS (JAX-CKB) -> ERK INHIBITOR CC-90003
BRAF (JAX-CKB); NRAS (JAX-CKB) -> LSN3074753
BRAF (JAX-CKB); NRAS (JAX-CKB) -> MEK INHIBITOR IMM-1-104
BRAF (JAX-CKB); NRAS (JAX-CKB) -> PHI-501
BRAF (JAX-CKB); NRAS (JAX-CKB) -> BGB659
BRAF (JAX-CKB); NRAS (JAX-CKB); FLT3 (JAX-CKB) -> UNC2025
BRAF (JAX-CKB); NRAS (JAX-CKB); HRAS (JAX-CKB) -> IHMT-RAF-128
BRAF (JAX-CKB); NRAS (JAX-CKB); SOS1 (GuideToPharmacology) -> BI-3406
BRAF (JAX-CKB); PIK3CA (JAX-CKB); PTEN (JAX-CKB) -> A66
